# all stages Ce

Organism: Caenorhabditis elegans
Source: WormBase development annotations
Further genes annotated only to more specific terms: 3954

All C. elegans development stages, including embryo, larva and adult stage.

Genes expressed at this stage (308):
- aass-1: WBPaper00055974
- abcf-3: WBPaper00045601
- acy-1 (adenylate cyclase): WBPaper00003038
- add-1: WBPaper00040733
- affl-2 (AF4/FMR2 C-terminal homology domain-containing protein): WBPaper00059863
- aha-1: WBPaper00004762
- ajm-1: WBPaper00004961
- akap-1: WBPaper00050200
- akt-1: WBPaper00059121
- alg-1 (Protein argonaute-1): WBPaper00051404; WBPaper00065028
- alg-2 (Protein argonaute-1): WBPaper00051404; WBPaper00065028
- alx-1: WBPaper00002977
- apm-1: WBPaper00004278
- aptf-1: WBPaper00044407
- argn-1: WBPaper00059575
- baz-2: WBPaper00003997
- bir-1: WBPaper00003470; WBPaper00004303
- bli-4: WBPaper00035164
- C09F5.1: WBPaper00053826
- C29F5.1: WBPaper00038444
- cct-1: WBPaper00002175
- cdc-25.1: WBPaper00003402
- cdh-3: WBPaper00002636
- cdk-1: WBPaper00003554
- cec-1 (Chromo domain-containing protein cec-1): WBPaper00055193
- cec-4: WBPaper00048885
- cec-6 (Chromo domain-containing protein): WBPaper00055193
- ced-1: WBPaper00004503
- ced-10: WBPaper00001666; WBPaper00005004
- ced-3: WBPaper00001830
- ced-7: WBPaper00003091
- ced-9: WBPaper00001921
- ceh-14: WBPaper00004435
- ceh-34: WBPaper00037049; WBPaper00062670
- chd-3: WBPaper00004491
- che-1: WBPaper00056934
- che-3: WBPaper00004136
- cid-1: WBPaper00060183
- clc-2 (Clc-like protein 2): WBPaper00003605
- clec-4: WBPaper00061236
- clec-41: WBPaper00061236
- clk-1: WBPaper00003475
- clk-2: WBPaper00004941
- clp-2: WBPaper00056905
- cnd-1: WBPaper00004409
- cpl-1: WBPaper00045278
- crn-1: WBPaper00005857
- csq-1: WBPaper00004468
- cyn-4: WBPaper00003252
- daf-1: WBPaper00004282
- daf-12: WBPaper00004181; WBPaper00004422
- daf-14: WBPaper00003883
- daf-15: WBPaper00064064
- daf-2: WBPaper00059335; WBPaper00064632
- daf-22: WBPaper00052972
- daf-3: WBPaper00002915
- dct-1: WBPaper00046671
- ddr-2: WBPaper00046717
- deg-1: WBPaper00002711
- dgk-1: WBPaper00003697
- dlc-1: WBPaper00044144
- dlg-1: WBPaper00004765
- dpl-1: WBPaper00004635
- dpy-14: WBPaper00001697
- dpy-26: WBPaper00002605
- dpy-30: WBPaper00002302
- eat-16: WBPaper00003592
- eat-20: WBPaper00003907
- eat-4 (Major facilitator superfamily (MFS) profile domain-containing protein;putative vesicular glutamate transporter eat-4): WBPaper00003349
- eef-2: WBPaper00001472
- eftu-2: WBPaper00001530
- egl-10: WBPaper00002370
- egl-20 (Protein Wnt): WBPaper00043969
- egl-27: WBPaper00003450
- egl-44: WBPaper00004624; WBPaper00042262
- egl-46: WBPaper00004624
- elt-1: WBPaper00042315
- emb-5: WBPaper00001742
- emr-1: WBPaper00005158
- fbxc-58: WBPaper00055957
- fdgt-1
- fem-2: WBPaper00002243
- fic-1: WBPaper00049562
- fld-1: WBPaper00055850
- fmi-1: WBPaper00059953
- fust-1: WBPaper00049590
- gar-1: WBPaper00003934
- gar-2: WBPaper00004388
- gar-3 (Muscarinic acetylcholine receptor gar-3): WBPaper00003864
- gcn-1: WBPaper00045601
- glb-13: WBPaper00042147
- glc-1 (Glutamate-gated chloride channel alpha): WBPaper00040740
- glc-2: WBPaper00002808
- glh-1: WBPaper00002611
- glh-2: WBPaper00002611
- glh-3: WBPaper00004229
- glh-4: WBPaper00004229
- gmap-1: WBPaper00064675
- gon-1 (A disintegrin and metalloproteinase with thrombospondin motifs gon-1;Peptidase M12B domain-containing protein): WBPaper00003556
- gpb-2: WBPaper00004713
- grp-1 (GTP exchange factor for ARFs 1): WBPaper00045516
- gtbp-1: WBPaper00062147
- hel-1: WBPaper00047131
- her-1 (Protein her-1): WBPaper00001416
- hif-1: WBPaper00004762
- him-4: WBPaper00004627
- hir-1: WBPaper00055344
- hira-1: WBPaper00059739
- his-72: WBPaper00054191
- his-74: WBPaper00054191
- hlh-1: WBPaper00001358
- hlh-13: WBPaper00045923
- hlh-2: WBPaper00002826; WBPaper00049921
- hlh-34: WBPaper00061914
- hrg-9: WBPaper00064607
- hrpk-1: WBPaper00058673
- hsp-16.1: WBPaper00001187
- hsp-16.2: WBPaper00001187
- hsp-25: WBPaper00003970
- ida-1: WBPaper00004433
- ifc-2: WBPaper00056896
- ife-1: WBPaper00059332
- ife-3: WBPaper00059332
- iffb-1: WBPaper00028443
- ima-1: WBPaper00004711
- ima-2: WBPaper00004711
- ima-3: WBPaper00004711
- ina-1: WBPaper00002850
- ins-1: WBPaper00003189
- ins-17: WBPaper00041709
- inx-8: WBPaper00045691
- inx-9: WBPaper00045691
- jkk-1 (Dual specificity mitogen-activated protein kinase kinase jkk-1): WBPaper00003607
- jmjd-1.2: WBPaper00050709
- jnk-1: WBPaper00003607
- kat-1: WBPaper00003657
- kgb-1: WBPaper00055168; WBPaper00055423
- kin-3: WBPaper00001464
- klf-2: WBPaper00050895
- lap-1: WBPaper00004658
- lars-2 (leucine--tRNA ligase): WBPaper00005659
- lect-2: WBPaper00049906
- lep-2: WBPaper00049156
- let-363: WBPaper00005456
- let-413: WBPaper00004214
- let-418 (Protein let-418): WBPaper00004491
- let-70: WBPaper00001694
- let-858: WBPaper00002774
- lin-10: WBPaper00001277
- lin-11: WBPaper00003025
- lin-13: WBPaper00004202
- lin-17: WBPaper00045341
- lin-28: WBPaper00002728
- lin-31 (Protein lin-31): WBPaper00001736
- lin-35: WBPaper00003329
- lin-36: WBPaper00003632
- lin-44: WBPaper00043969
- lin-5: WBPaper00003888
- lin-53: WBPaper00003329
- lip-1: WBPaper00004542
- lmn-1: WBPaper00004416
- lmp-1: WBPaper00004254
- magu-2: WBPaper00059621
- mai-2: WBPaper00052941
- manf-1: WBPaper00056823
- maoc-1: WBPaper00050824
- mars-1: WBPaper00037689
- mbd-2: WBPaper00024878
- mcm-4: WBPaper00037904
- mdt-28: WBPaper00051354
- mef-2: WBPaper00004244
- mei-1: WBPaper00001884
- mes-2: WBPaper00003144
- mig-13: WBPaper00003594
- mig-17 (Metalloprotease mig-17): WBPaper00004167
- mig-2: WBPaper00002878; WBPaper00048465
- mig-32: WBPaper00064056
- mir-83: WBPaper00055950
- mocs-1: WBPaper00053424
- mog-1: WBPaper00003410
- mog-2: WBPaper00038354
- mog-7: WBPaper00062146
- mpk-2 (Mitogen-activated protein kinase): WBPaper00056586
- mrp-5: WBPaper00045300
- mtl-1: WBPaper00001688
- mtl-2 (Metallothionein-2): WBPaper00001688
- myo-3: WBPaper00000647
- mzt-1: WBPaper00055012
- ncam-1: WBPaper00059984
- ned-8: WBPaper00004363
- nfyb-1: WBPaper00060006
- nhr-23: WBPaper00004742; WBPaper00042262
- nhr-25: WBPaper00004124; WBPaper00004329
- nhr-8: WBPaper00004723
- nid-1: WBPaper00003979
- nlp-1: WBPaper00004975
- nos-3: WBPaper00003692
- nprl-3 (GATOR complex protein NPRL3): WBPaper00042436
- num-1: WBPaper00004638
- nxf-1: WBPaper00057339
- odc-1: WBPaper00002194
- oig-1: WBPaper00046950
- osm-5 (Intraflagellar transport protein 88 homolog): WBPaper00004603
- oxa-1: WBPaper00044767
- pak-1: WBPaper00002544
- pan-1: WBPaper00042412
- pat-10: WBPaper00003604
- paxt-1 (Partner of xrn-2 protein 1): WBPaper00044759
- pbrm-1: WBPaper00044707
- peb-1: WBPaper00004526
- pept-1: WBPaper00003116
- pept-2: WBPaper00003116
- pezo-1: WBPaper00059759
- pfd-6: WBPaper00055827
- pha-4: WBPaper00003068
- pkc-1: WBPaper00001919
- pkc-3: WBPaper00002989
- pkd-2: WBPaper00003680
- plag-15: WBPaper00061595
- pqn-59: WBPaper00062147
- prx-5: WBPaper00044266
- pry-1: WBPaper00060779
- pxn-1 (Peroxidasin homolog pxn-1): WBPaper00046086
- R148.3: WBPaper00051364
- rgs-1: WBPaper00004281
- rheb-1 (GTP-binding protein Rheb homolog 1): WBPaper00053813
- rhi-1 (putative rho GDP-dissociation inhibitor): WBPaper00003869
- rho-1: WBPaper00002066
- rib-1: WBPaper00050624
- ric-19: WBPaper00004371
- rips-1: WBPaper00064568
- rme-1: WBPaper00004718
- rop-1: WBPaper00003364
- rrp-8: WBPaper00053873
- sap-49: WBPaper00002750
- sart-3: WBPaper00046572
- sca-1: WBPaper00004551
- scav-3: WBPaper00050406; WBPaper00065146
- sdc-1: WBPaper00001412
- sel-12: WBPaper00002628
- selt-1.1: WBPaper00051003
- selt-1.2: WBPaper00051003
- sex-1: WBPaper00002103
- sgk-1: WBPaper00047001
- simr-1 (Protein simr-1): WBPaper00061077
- sma-3: WBPaper00004199
- sma-6 (Serine/threonine-protein kinase receptor sma-6): WBPaper00003400
- smf-1: WBPaper00035236
- smf-3: WBPaper00035236
- smg-4: WBPaper00004705
- smn-1: WBPaper00003775
- smu-1: WBPaper00004764
- snpc-4: WBPaper00045999
- sop-3: WBPaper00004616
- spat-3: WBPaper00064056
- spr-2: WBPaper00004474
- sptl-1: WBPaper00056822
- sqst-1: WBPaper00045184
- srgp-1: WBPaper00037766
- srh-2: WBPaper00002634
- ssup-72: WBPaper00048853
- sumv-1 (Protein sumv-1): WBPaper00045315
- sup-17: WBPaper00050625
- sur-5: WBPaper00003142
- swsn-1: WBPaper00004350
- swsn-7: WBPaper00044707
- swsn-9: WBPaper00046494
- tam-1: WBPaper00003822
- tank-1: WBPaper00006357
- tasp-1: WBPaper00053902
- tcc-1: WBPaper00042433
- tcer-1: WBPaper00035189
- tlf-1: WBPaper00004351
- top-1: WBPaper00003033; WBPaper00003106
- tra-1: WBPaper00001571
- tra-2: WBPaper00001824
- trap-1: WBPaper00058976
- tsp-12: WBPaper00050625
- tth-1: WBPaper00023907
- ttx-3: WBPaper00002876
- uaf-1: WBPaper00002652
- ubc-9: WBPaper00045390
- ubq-1 (Ubiquitin-related): WBPaper00001119; WBPaper00001801
- unc-101: WBPaper00004278
- unc-115: WBPaper00003196
- unc-119: WBPaper00002632
- unc-129: WBPaper00046717
- unc-13: WBPaper00004372
- unc-14: WBPaper00002845
- unc-18: WBPaper00001520
- unc-37: WBPaper00002798
- unc-39: WBPaper00050496
- unc-45: WBPaper00003891
- unc-5: WBPaper00003924; WBPaper00005582
- unc-51 (Serine/threonine-protein kinase unc-51): WBPaper00002845
- unc-54: WBPaper00000647
- unc-64: WBPaper00002990
- unc-7: WBPaper00001686
- unc-76: WBPaper00002751
- vab-1: WBPaper00003020
- vha-20: WBPaper00049011
- vha-5 (V-type proton ATPase 116 kDa subunit a 2): WBPaper00004601; WBPaper00065103
- vig-1: WBPaper00055786
- vps-34: WBPaper00005216
- xnd-1: WBPaper00048566
- xrn-2 (5'-3' exoribonuclease 2 homolog): WBPaper00044731
- Y82E9BR.3 (ATP synthase c subunit): WBPaper00055359
- zipt-2.3 (Zinc transporter ZIP3): WBPaper00056586

Genes expressed at this stage: WBPaper00002473 (4):
- cul-1 (Cullin-1)
- cul-2 (Cullin-2)
- cul-3 (Cullin family profile domain-containing protein;Cullin neddylation domain-containing protein;Cullin-3)
- cul-4 (Cullin-4)

Genes expressed at this stage: WBPaper00003158 (10):
- flp-1 (SQPNFLRF-amide)
- flp-12 (FMRF-Like Peptide)
- flp-7 (TPMQRSSMVRF-amide 2)
- flp-6 (QQDSEVEREMM)
- flp-5 (GAKFIRF-amide)
- flp-11 (SPLDEEDFAPESPLQ-amide)
- flp-10 (FMRF-Like Peptide)
- flp-2 (SPREPIRF-amide)
- flp-3 (TPLGTMRF-amide)
- flp-4 (FMRF-Like Peptide)

Genes expressed at this stage: WBPaper00003195 (4):
- vha-3 (V-type proton ATPase 16 kDa proteolipid subunit 2/3)
- vha-4 (V-type proton ATPase 21 kDa proteolipid subunit c'')
- vha-1 (V-type proton ATPase 16 kDa proteolipid subunit c 1)
- vha-2 (V-type proton ATPase 16 kDa proteolipid subunit c 3)

Genes expressed at this stage: WBPaper00003754 (10):
- nhr-72 (Nuclear receptor domain-containing protein)
- nhr-77 (Nuclear hormone receptor family member nhr-77)
- nhr-82 (Nuclear receptor domain-containing protein)
- nhr-89 (Nuclear hormone receptor family member nhr-89)
- nhr-74 (Nuclear receptor domain-containing protein)
- nhr-75 (pseudo)
- nhr-81 (Nuclear receptor domain-containing protein)
- nhr-78 (Nuclear Hormone Receptor family)
- nhr-73 (Nuclear receptor domain-containing protein)
- nhr-20 (Nuclear hormone receptor family member nhr-20)

Genes expressed at this stage: WBPaper00004630 (7):
hil-1 hil-3 hil-4 hil-5 hil-6 hil-7 his-24

Genes expressed at this stage: WBPaper00041179 (5):
pinn-4, fkb-7, pinn-1, fkb-4, fkb-8

Genes expressed at this stage: WBPaper00042262 (13):
- attf-4 (AT hook-containing protein attf-4)
- fkh-9 (Forkhead transcription factor fkh-9)
- daf-16 (Forkhead box protein O)
- nurf-1 (Bromo domain-containing protein;Bromodomain-containing protein;DDT domain-containing protein;Nucleosome-remodeling factor subunit NURF301;Nucleosome-remodeling factor subunit NURF301-like)
- unc-86 (Transcription factor unc-86)
- crh-2 (CREB homolog crh-2)
- atf-7 (Transcription factor atf-7)
- daf-19 (RFX-like transcription factor daf-19)
- unc-62 (Homeobox protein unc-62)
- fkh-7 (Fork-head domain-containing protein)
- nhr-66 (Nuclear hormone receptor family member nhr-66)
- nhr-46 (Nuclear Hormone Receptor family)
- jun-1 (BZIP domain-containing protein;Transcription factor jun-1)

Genes expressed at this stage: WBPaper00044287 (4):
nkb-1, maco-1, mak-2, jamp-1

Genes expressed at this stage: WBPaper00036050 (6):
- mir-58.1 (pre-microRNA mir-58.1)
- mir-67 (pre-microRNA mir-67)
- mir-71 (ncRNA)
- mir-82 (miscRNA)
- mir-86 (ncRNA)
- mir-87 (ncRNA)

Genes expressed at this stage: WBPaper00056755 (4):
dot-1.1, nhr-48, ogt-1, usp-48

Genes expressed at this stage: WBPaper00065028 (12):
- csr-1 (Piwi domain-containing protein)
- ergo-1 (Piwi domain-containing protein;Piwi-like protein ergo-1)
- hrde-1 (Argonaute protein hrde-1)
- nrde-3 (Nuclear RNAi defective-3 protein)
- ppw-1 (Piwi domain-containing protein)
- ppw-2 (Piwi domain-containing protein)
- prg-1 (Piwi-like protein 1)
- rde-1 (Piwi domain-containing protein)
- sago-1 (Piwi-like protein)
- vsra-1 (Piwi domain-containing protein)
- wago-1 (Argonaute protein wago-1)
- wago-4 (Argonaute protein wago-4)

Identifier: WBls:0000002
Parent terms: is a free-living nematode stage
Child terms with annotated genes: unfertilized egg Ce (9); unfertilized egg Ce (9); C. elegans life stage occurring during embryogenesis (1985); C. elegans life stage occurring post embryogenesis (3995)
